GO term: iron-sulfur cluster assembly complex
Species: Gallus gallus
Database: Gene Ontology annotations
Description: A protein complex capable of assembling an iron-sulfur (Fe-S) cluster.
Identifier: GO:1990229
Parent terms: is a protein-containing complex; part of cytoplasm
Child terms with annotated genes: cytosolic [4Fe-4S] assembly targeting complex (6); mitochondrial [2Fe-2S] assembly complex (4); mitochondrial [4Fe-4S] assembly complex (1)
Aspect: cellular component
Evidence codes: IEA electronic annotation

Genes annotated directly: part of, IEA (6):
- NUBP1 (nucleotide binding protein 1)
- IBA57 (IBA57 homolog, iron-sulfur cluster assembly)
- ISCA2 (iron-sulfur cluster assembly 2)
- NUBP2 (nucleotide binding protein 2)
- GLRX3 (glutaredoxin 3)
- LOC107049580 (bolA-like protein 1)

Further genes annotated to more specific terms (10):
- A0A8V0YWF9
- CIAO1 (cytosolic iron-sulfur assembly component 1)
- NARFL (nuclear prelamin A recognition factor like)
- NDUFAB1 (NADH:ubiquinone oxidoreductase subunit AB1)
- NDOR1 (NADPH dependent diflavin oxidoreductase 1)
- MMS19 (MMS19 homolog, cytosolic iron-sulfur assembly component)
- ISCU (iron-sulfur cluster assembly enzyme)
- CIAO2B (cytosolic iron-sulfur assembly component 2B)
- NFS1 (NFS1, cysteine desulfurase)
- CIAPIN1 (cytokine induced apoptosis inhibitor 1)
